# response to amino acid (GO:0043200)

Organism: Caenorhabditis elegans
Source: WormEnrichr library GO Biological Process GeneRIF
Set type: genes linked to the term through PubMed papers that mention both

Genes (11):
- atf-4 (Transcription factor atf-4 homolog)
- bli-3 (Dual oxidase 1)
- calu-1 (EF-hand domain-containing protein;Reticulocalbin-3)
- hif-1 (Hypoxia-inducible factor 1;PAS domain-containing protein)
- kin-1 (cAMP-dependent protein kinase catalytic subunit)
- lury-1 (LURY-1-2)
- npr-22 (Neuropeptide receptor 22)
- prmt-1 (Protein arginine N-methyltransferase 1)
- prmt-5 (Protein arginine N-methyltransferase 5)
- skn-1 (BZIP domain-containing protein;Protein skinhead-1)
- twk-7 (TWiK family of potassium channels protein 7)
